Kinase: PRKD1 (protein kinase D1)
Organism: Homo sapiens
Source: KEA3, prePPI library
Content: binding partners predicted by PrePPI

Interacting proteins (457):
EPHA1, RIPK3, NUAK1, PLK3, NEK4, TRIO, STK31, ILK, CDKL5, PHKG2, STYK1, SPEG, MARK4, SGK1, MAP3K5, DDR1, MAP4K5, CDK7, MAP4K4, CIT, INSR, PDPK1, FGFR4, NTRK3, MAP3K8,
PRKCG, CDK17, PAK2, CSNK1A1L, GUCY2D, SRPK2, NTRK1, KIT, ACVR1, CSNK1G3, CLK3, CAMK2D, PKDCC, CAMK1, MAK, SIK1, MAPK9, RPS6KA3, SRMS, MINK1, MAPK12, ULK4, GRK4, TEK, NPR1,
IRS1, TLK2, MAPK4, CDC42BPA, COPS2, CAMK2A, NEK7, MARK2, PPP1R14A, GSK3A, PXK, CSNK1E, PAK1, PKN2, STK24, ERBB3, COPS7A, INSRR, STK32B, MARK1, CAMK4, WNK3, TRIB3, ROS1, IRAK1,
MAP2K3, CAMK1G, CACNA2D1, PTK2, CAMKV, IBTK, LMTK1, RPS6KA4, STK17A, PHKG1, DAPK3, BMPR2, MAPK10, FES, SLK, PIM2, STRADB, ERBB2, BRSK1, YWHAB, PLK4, FGFR3, CSNK2A3, MAP3K2, SIK3,
CLK2, RIPK1, PKN3, TGFBR2, RPS6KA2, MAPK13, TESK2, BRAF, EPHA8, MAP3K21, CDC42BPB, NRK, CDKL1, PIM1, MYO3A, TRIB2, MAPK7, PTK6, EPHA4, IRAK2, DMPK, MAP2K1, CAMK1D, OXSR1, ADCK2,
WNK2, MYH10, PKM, MAP4K3, RPS6KB2, ACVR2A, TNK2, PRKAA1, NIM1K, SRC, PRKX, CDK5R1, CCND3, EP300, STK36, NEK5, TNIK, STKLD1, HSP90AA1, CDK11A, EPHA5, WEE2, PEAK1, CDKL3, PIM3,
ROR2, CLK4, DYRK3, ERN2, BAD, CASK, CDH1, FGFR2, STK40, MAP3K4, STRADA, GUCY2C, NEK11, PLK2, FYN, STK38, MAPK8, POMK, NRBP1, MAP4K2, ROCK1, MOS, CDK20, PKN1, RPS6KC1,
CAMK2B, PNCK, AXL, CDK14, DCLK3, MYO3B, JAK1, MT2A, GSK3B, SBK2, PRKACB, STK4, ACVR1B, YWHAG, EIF2AK1, PRP4K, MAP3K12, MYLK3, CDK4, CDK13, STK39, HDAC4, LIMK2, PRKAR1B, DYRK1A,
MAPKAPK5, RIPK2, PRKCE, NEK1, PAK3, FGFR1, MATK, ABL2, IKBKE, STK33, TTK, TTBK2, YWHAE, STK11, LTK, RPS6KA5, DDR2, HDAC5, MAP2K7, RPS6KA6, RACK1, GRK3, DYRK2, FN1, TSSK3,
ACVRL1, ARAF, CSF1R, EPHA3, AKT3, NEK8, CHUK, BUB1B, SGK3, DCLK1, PRKCD, MAPK14, CAMKK2, NPR2, NUAK2, PDGFRA, PDGFRB, PRKAA2, TESK1, HIPK3, RSKR, SCYL2, PAK4, KALRN, MAPK1,
PRKCB, APP, LRRK1, HIPK1, LMTK2, MAP3K14, VRK3, MAP4K1, CDK10, NEK9, CCND1, PRKD3, PAK5, SYK, MAPK11, FRK, ADAP1, SNRK, EGFR, MOK, CDC42BPG, DAPK1, CDK12, STK17B, DIPK1A,
CDK11B, MAP2K5, TTBK1, IRS2, TAOK3, ULK2, SCYL1, CSNK2A1, SBK1, TLK1, TP53, CDK2, AAK1, GUCY2F, TBCK, PKMYT1, ROR1, STK35, MAP3K3, SIK2, PRKG1, CSNK1D, BMPR1B, MAP3K11, PTPN11,
PDIK1L, TSSK6, EPHA10, MTOR, MAP3K10, ERN1, DYRK4, CDK3, KIDINS220, STK26, DYRK1B, ACVR1C, BMPR1A, DCLK2, GRK7, CILK1, MAPK3, MAPK15, AKAP13, RPS6KA1, CDK16, TSSK1B, DAPK2, KDR, TRIB1,
TSSK2, BLK, EPAS1, MKNK1, RYK, JAK3, IKBKB, IGF1R, HIPK4, ROCK2, TIE1, AURKB, TEX14, NEK6, JUN, ZEB2, CDK15, HSPB1, FER, RAF1, MAPK6, CDKL2, CSNK1G1, HDAC7, TRIM28,
BRSK2, ULK1, NRBP2, CD44, PRKD2, PRKACG, STK38L, CDK18, RIOK3, CAMK2G, BTK, KSR1, MAP3K20, TSSK4, GRK2, CSNK1A1, UHMK1, AKT1, YWHAQ, DST, PRKG2, LCK, PRAG1, ABL1, PSKH1,
OSBPL1A, EPHA7, FLT1, MLKL, CDKL4, RPS6KL1, C1QBP, CAMKK1, VRK2, MAP3K19, NEK10, MAST3, YWHAZ, PDPK2P, AURKA, AMHR2, MAP3K6, PRKCI, MUSK, PRKD1, CDK8, PSKH2, MYLK, MYLK2, PRKCH,
PAK6, NEK3, HIPK2, WNK4, PRKCQ, MAST1, ERBB4, LATS2, MAP3K9, PLCG1, PRKACA, GRK6, STK25, STAT1, COPS5, MAP3K7, MARK3, TEC, STK32C, GRK1, PLCG2, AURKC, PBK, STK32A, PLK1,
SMAD3, AKT2, PRKY, CCNB1, GRK5, STK3, PTK7, HSP90AB1, PRKAR2B, CDK1, CSNK1G2, MELK, NLK, RET, MASTL, MAST4, TGFBR1, EPHA6, LIMK1, EPHB6, RPS6KB1, PRKCA, PRKCZ, MKNK2, NTRK2,
MAST2, JAK2, TAOK2, MAP3K15, MAP3K13, LATS1, MAP3K1
